# ZNF385B (zinc finger protein 385B)

Organism: Homo sapiens
Source: ChEA3 tissue library, brain
Content: genes co-expressed with the factor in samples of this tissue

Co-expressed genes (300):
RASGRF1 ATP2B2 SLC12A5 SNAP25 PPP2R2C KCNK1 RPH3A KCNJ9 DLGAP1 SLC6A7 GAS7 ZNF365 ATP2B3 KIAA0513 GRAMD1B SLC6A17 NPTX1 DNM1 SH3GL2 GABRA1 HTR5A SYN2 SYNGR1 GABRG2 SNAP91
HLF CNTNAP1 SCN2B PPFIA4 DIRAS2 CBX7 SIRPA ADAM11 RAP1GAP STX1B RBFOX1 PACSIN1 PRNP CPLX2 VIPR1 CAMKK2 CLSTN1 NDRG4 PTK2B COBL SLC8A2 GRIN1 PHYHIP IQSEC3 CACNA1I
PRKCE SLC6A1 TPPP KNDC1 CAMK2B RAP1GAP2 RP5-1187M17.10 STXBP1 OPCML IQSEC2 KCNA2 SLC60A1 JPH4 UNC13A PPP3R1 ATP6V1G2 FAIM2 NGEF SYP VSNL1 ITPR1 CKMT1B NCDN PI4KA GABBR1
ATP1A1 SLC17A7 PITPNM3 CHN1 CAMKK1 GABARAPL1 KIF5A ENO2 UNC5A SPTBN4 CRACDL KLF9 PPP1R16B BSN MICAL2 MCF2L MAPK8IP3 NSF HPCAL4 ABCC8 FBXO41 SCAMP5 SULT4A1 OGDHL GABRD
RNF112 KCNAB2 TMEM151B MADD KCNT1 NAPB SYT7 IQSEC1 TESPA1 CAMK2A GABRB2 IPCEF1 ABTB1 SNPH LYNX1 DMTN ST8SIA5 MEF2D EPHB6 NIPAL3 DNM3 KCNC3 DOCK3 MYRIP JPH3
CDH22 SPTB NPTN JADE2 CLSTN3 DLG4 NAP1L2 NRN1 RUNDC3A SCN1B ZFYVE28 DGKZ KCNC2 PLCH2 ADAM22 GALNT9 SPOCK2 SPTBN2 MINK1 YWHAH AGAP2 GNAO1 GLS ATP1A3 CAMTA2
SV2B RTN3 CNNM1 SPRYD3 NEURL1 RAB11FIP4 TEF TUBB4A ARHGEF25 PRKCG TOM1L2 PPIP5K1 RIMS3 DNAJC6 ANKH DIRAS1 PDE2A PREPL GOLGA7B HCN1 STX1A TSPOAP1 SERPINI1 KCNH3 PLCXD3
PHF24 AK5 PNMA8B HR EEF1A2 KCNQ5 KIFC2 OLFM1 SEPTIN5 SPOCK1 SRCIN1 KLC2 CALM3 IDS RASGEF1A PRKCZ DLGAP3 ARHGAP26 RAB6B CABP1 BCL2L2 EPB41L1 FAM131B ALDOC ACSL6
APBB1 ZBTB4 GPRASP1 PAK1 CTSF RGS7 PPM1H PPP3CB SYN1 CADM2 RTN1 NPTXR KCNC1 CEP170B ERICH3 SV2A RCAN2 CA10 YPEL4 BRSK1 CHGB LGI3 PRKAR1B ATP6V0A1 MICU3
ATP2A2 SYT1 RAPGEFL1 SORL1 SHANK1 GRM1 TMEM130 THRA CHRD FBXL16 CRY2 CAMK1D PNMA3 MAPRE3 IGIP WBP2 KRT222 NMNAT2 TSPYL2 IGSF8 ADCY1 RGS11 B3GAT1 CKMT1A VWA5B2
C1orf115 KCNA1 AP3B2 PKD1 NCS1 TMEM59L TOLLIP GLS2 MBNL2 HCN2 AIFM3 AMIGO1 KIF1A DYNC1I1 MGLL GRIN2C RAB3A ARHGAP44 BEND6 FAM163B HSPA12A KCNH1 CRYM NDRG2 CRHR1
NTM MTURN SNCB KCNB1 CAMK2G NR3C2 EXTL1 BRINP2 GPR162 SLC22A17 CPE SCN2A PPFIA3 GABBR2 NEGR1 PPP2R5B SEMA3G NPM2 PIP5K1C PRRT1 SVOP CALN1 AC255361.1 CLIP3 PRRT2
